Organism: Mus musculus
Source: Alliance of Genome Resources disease annotations
Evidence codes: IEA electronic annotation

Associated genes (1):
- Rpl26 (ribosomal protein L26): implicated via orthology, IEA based on RPL26 (Hsa)

Disease: Diamond-Blackfan anemia 11
A Diamond-Blackfan anemia that has material basis in heterozygous mutation in the RPL26 gene on chromosome 17p13.1.
Identifier: DOID:0111892
Synonyms: DBA11; RPL26-related Diamond-Blackfan anemia
Parent terms: is a autosomal dominant disease; is a Diamond-Blackfan anemia
